microRNA set: Chromosome 4
Species: Gallus gallus
Database: miEAA, miRBase Chromosomes mature

microRNAs (100):
- gga-miR-103-2-5p
- gga-miR-103-3p
- gga-miR-106-3p
- gga-miR-106-5p
- gga-miR-12268-5p
- gga-miR-12269-3p
- gga-miR-12269-5p
- gga-miR-12270-3p
- gga-miR-12270-5p
- gga-miR-12271-3p
- gga-miR-12271-5p
- gga-miR-12272-3p
- gga-miR-12272-5p
- gga-miR-12273-3p
- gga-miR-12273-5p
- gga-miR-12274-3p
- gga-miR-12274-5p
- gga-miR-12275-3p
- gga-miR-12275-5p
- gga-miR-12276-3p
- gga-miR-12276-5p
- gga-miR-122b
- gga-miR-1462-3p
- gga-miR-1462-5p
- gga-miR-146c-3p
- gga-miR-146c-5p
- gga-miR-1573
- gga-miR-1575
- gga-miR-1586
- gga-miR-15c-3p
- gga-miR-15c-5p
- gga-miR-1602
- gga-miR-1605
- gga-miR-1606
- gga-miR-1627-3p
- gga-miR-1627-5p
- gga-miR-1628
- gga-miR-1654
- gga-miR-1679
- gga-miR-1684b-3p
- gga-miR-16c-3p
- gga-miR-16c-5p
- gga-miR-1701
- gga-miR-1728-3p
- gga-miR-1728-5p
- gga-miR-1730-3p
- gga-miR-1730-5p
- gga-miR-1750
- gga-miR-1751-5p
- gga-miR-1757
- gga-miR-1776
- gga-miR-1790
- gga-miR-1804
- gga-miR-1811
- gga-miR-18b-3p
- gga-miR-18b-5p
- gga-miR-19b-3p
- gga-miR-20b-3p
- gga-miR-20b-5p
- gga-miR-218-3p
- gga-miR-218-5p
- gga-miR-223
- gga-miR-2985-2-3p
- gga-miR-2985-5p
- gga-miR-302a
- gga-miR-302b-3p
- gga-miR-302b-5p
- gga-miR-302c-3p
- gga-miR-302c-5p
- gga-miR-302d
- gga-miR-363-3p
- gga-miR-363-5p
- gga-miR-367
- gga-miR-383-3p
- gga-miR-383-5p
- gga-miR-460b-3p
- gga-miR-460b-5p
- gga-miR-6586-5p
- gga-miR-6591-3p
- gga-miR-6594-5p
- gga-miR-6614-3p
- gga-miR-6627-3p
- gga-miR-6632-5p
- gga-miR-6658-3p
- gga-miR-6661-5p
- gga-miR-6668-3p
- gga-miR-6679-5p
- gga-miR-6682-3p
- gga-miR-6688-3p
- gga-miR-6689-3p
- gga-miR-6704-5p
- gga-miR-7466-3p
- gga-miR-7466-5p
- gga-miR-7467-3p
- gga-miR-7467-5p
- gga-miR-7468-3p
- gga-miR-7468-5p
- gga-miR-7469-3p
- gga-miR-7469-5p
- gga-miR-92-3p
